Organism: Mus musculus
Source: Alliance of Genome Resources disease annotations
Evidence codes: IEA electronic annotation

Associated genes (1):
- Krt14 (keratin 14): implicated via orthology, IEA based on KRT14 (Hsa)

Disease: generalized intermediate epidermolysis bullosa simplex 1B
An epidermolysis bullosa simplex that is characterized by widespread blisters that appear at birth or in early infancy and has material basis in heterozygous mutation in the KRT14 gene on chromosome 17q21.
Identifier: DOID:0080511
Synonyms: EBS1B; epidermolysis bullosa simplex generalized type; Epidermolysis Bullosa Simplex, Kobner; Epidermolysis Bullosa Simplex, Koebner Type; epidermolysis bullosa simplex Koebner type; generalized EBS
Parent terms: is a autosomal dominant disease; is a epidermolysis bullosa simplex
